Organism: Rattus norvegicus
Source: miEAA, miRWalk GO mature

microRNAs (1):
rno-miR-21-5p

microRNA set: GO0033554 cellular response to stress
